Disease: mitochondrial complex V (ATP synthase) deficiency nuclear type 6
Species: Rattus norvegicus
Database: Rat Genome Database disease ontology annotations
Description: A mitochondrial complex V (ATP synthase) deficiency characterized by episodic regression of gross motor skills beginning in early childhood that has material basis in homozygous or compound heterozygous mutation in the ATP5MD gene on chromosome 10q24.33.
Identifier: DOID:0111749
Synonyms: MC5DN6; MITOCHONDRIAL COMPLEX 5 (ATP SYNTHASE) DEFICIENCY, NUCLEAR TYPE 6; mitochondrial complex V deficiency, nuclear type 6
Parent terms: is a mitochondrial complex V (ATP synthase) deficiency
Evidence codes: ISO sequence orthology

Genes annotated directly (1):
- Atp5mk (ATP synthase membrane subunit K): ISO from ClinVar; ISO from OMIM
